Organism: Caenorhabditis elegans
Source: Gene Ontology annotations
Aspect: molecular function
Evidence codes: IBA biological aspect of ancestor

Genes annotated directly: enables, IBA (4):
- mbd-2 (Methyl-CpG binding protein 2/3 C-terminal domain-containing protein)
- cus-2 (17S U2 SnRNP complex component HTATSF1)
- saeg-2 (Suppressor of activated egl-4 protein 2)
- hpr-17 (uncharacterized protein)

Further genes annotated to more specific terms (23):
- bet-1 (Bromodomain-containing protein bet-1)
- bet-2 (Bromo domain-containing protein)
- bra-1 (MYND-type domain-containing protein)
- bra-2 (MYND-type domain-containing protein)
- cec-4 (Chromo domain-containing protein cec-4)
- F13C5.2 (Bromo domain-containing protein)
- his-24 (Histone 24)
- hpl-1 (Chromobox protein homolog hpl-1)
- hpl-2 (Chromobox protein homolog hpl-2)
- hsr-9 (Protein hsr-9)
- ing-3 (Inhibitor of growth protein)
- lin-49 (Protein lin-49)
- lsy-13 (ING family member lsy-13)
- phf-14 (PHD-type domain-containing protein)
- phf-15 (PHD-type domain-containing protein)
- R09A8.1 (Protein kinase domain-containing protein;TPX2 domain-containing protein)
- R09A8.2 (Dentin sialophosphoprotein-like)
- swsn-9 (Bromo domain-containing protein)
- tdrd-3 (Survival of motor neuron-related-splicing factor 30;Tudor domain-containing protein)
- uad-2 (Chromo domain-containing protein)
- wdr-5.1 (WD repeat-containing protein wdr-5.1)
- Y43H11AL.1 (ING domain-containing protein;PHD-type domain-containing protein)
- zfp-1 (Zinc finger protein zfp-1)

GO term: chromatin-protein adaptor activity
An adaptor activity that brings together a protein and a region of the chromatin, such as a nucleosome, to establish or maintain the chromatin localization of the protein, or the complex to which it belongs.
Identifier: GO:0140463
Synonyms: chromatin adaptor; chromatin adaptor activity; chromatin receptor; chromatin-protein adaptor; protein-chromatin adaptor activity
Parent terms: is a protein-macromolecule adaptor activity
Child terms with annotated genes: histone reader activity (23)
